Mouse 279 CA1
Mus musculus, Enrichr library Allen Brain Atlas 10x scRNA 2021

Set type: marker genes of a cell type
Resource: https://portal.brain-map.org/

Up-regulated or higher (36):
- Ar (androgen receptor)
- Arhgap12 (Rho GTPase activating protein 12)
- Arhgef25 (Rho guanine nucleotide exchange factor 25)
- Arhgef28 (Rho guanine nucleotide exchange factor 28)
- Bcr (BCR activator of RhoGEF and GTPase)
- Brd9 (bromodomain containing 9)
- Cpne6 (copine VI)
- Cyfip1 (cytoplasmic FMR1 interacting protein 1)
- Dcakd (dephospho-CoA kinase domain containing)
- Eif3e (eukaryotic translation initiation factor 3, subunit E)
- Faah (fatty acid amide hydrolase)
- Gm10754 (predicted gene 10754)
- Gm44511
- Itga8 (integrin alpha 8)
- Ksr1 (kinase suppressor of ras 1)
- Lrrn2 (leucine rich repeat protein 2, neuronal)
- Mettl23 (methyltransferase like 23)
- Nckap5 (NCK-associated protein 5)
- Nexmif (neurite extension and migration factor)
- Nrip1 (nuclear receptor interacting protein 1)
- Pole4 (polymerase (DNA-directed), epsilon 4 (p12 subunit))
- Ppp4r4 (protein phosphatase 4, regulatory subunit 4)
- Rab11fip3 (RAB11 family interacting protein 3 (class II))
- Rab8b (RAB8B, member RAS oncogene family)
- Runx2 (runt related transcription factor 2)
- Sh3bp5 (SH3-domain binding protein 5 (BTK-associated))
- Shisa7 (shisa family member 7)
- Sipa1l3 (signal-induced proliferation-associated 1 like 3)
- Slit1 (slit guidance ligand 1)
- Sowaha (sosondowah ankyrin repeat domain family member A)
- Stim2 (stromal interaction molecule 2)
- Susd6 (sushi domain containing 6)
- Upf2 (UPF2 regulator of nonsense transcripts homolog (yeast))
- Wscd2 (WSC domain containing 2)
- Zfp462 (zinc finger protein 462)
- Zmym1 (zinc finger, MYM domain containing 1)

Down-regulated or lower (6):
- Ablim1 (actin-binding LIM protein 1)
- Cacng2 (calcium channel, voltage-dependent, gamma subunit 2)
- Farp1 (FERM, ARH/RhoGEF and pleckstrin domain protein 1)
- Hecw2 (HECT, C2 and WW domain containing E3 ubiquitin protein ligase 2)
- Ncald (neurocalcin delta)
- Sgcz (sarcoglycan zeta)
